Organism: Homo sapiens
Source: SMPDB, Enrichment Map gene sets

Genes (2):
HSP90AA1, NR3C1

Pathway: Prednisolone Action Pathway
Identifier: SMP0000441
